# 1-phosphatidylinositol-3-kinase regulator activity (GO:0046935)

Organism: Homo sapiens
Source: miEAA, GO Annotations indirect mature

microRNAs (373):
hsa-let-7a-5p, hsa-let-7b-5p, hsa-let-7c-5p, hsa-let-7d-5p, hsa-let-7e-5p, hsa-let-7f-5p, hsa-let-7g-5p, hsa-let-7i-5p, hsa-miR-103a-3p, hsa-miR-106a-5p, hsa-miR-106b-5p, hsa-miR-107, hsa-miR-1197, hsa-miR-1202, hsa-miR-122-5p, hsa-miR-1224-5p, hsa-miR-1247-3p, hsa-miR-126-3p, hsa-miR-126-5p, hsa-miR-1262, hsa-miR-1273h-3p, hsa-miR-1277-5p, hsa-miR-128-3p, hsa-miR-1285-3p, hsa-miR-1292-5p,
hsa-miR-1295b-5p, hsa-miR-1304-5p, hsa-miR-130b-3p, hsa-miR-132-3p, hsa-miR-1323, hsa-miR-133a-3p, hsa-miR-1343-3p, hsa-miR-136-5p, hsa-miR-142-3p, hsa-miR-142-5p, hsa-miR-143-3p, hsa-miR-143-5p, hsa-miR-145-5p, hsa-miR-148a-3p, hsa-miR-148b-3p, hsa-miR-150-5p, hsa-miR-152-3p, hsa-miR-155-5p, hsa-miR-15a-5p, hsa-miR-15b-5p, hsa-miR-16-5p, hsa-miR-17-3p, hsa-miR-17-5p, hsa-miR-183-5p, hsa-miR-185-5p,
hsa-miR-186-3p, hsa-miR-18a-3p, hsa-miR-1909-3p, hsa-miR-190a-3p, hsa-miR-191-5p, hsa-miR-1912-3p, hsa-miR-193a-5p, hsa-miR-193b-5p, hsa-miR-194-5p, hsa-miR-195-5p, hsa-miR-199a-3p, hsa-miR-19a-3p, hsa-miR-19a-5p, hsa-miR-19b-1-5p, hsa-miR-19b-2-5p, hsa-miR-19b-3p, hsa-miR-203a-3p, hsa-miR-203b-3p, hsa-miR-2052, hsa-miR-208a-5p, hsa-miR-208b-5p, hsa-miR-20a-5p, hsa-miR-20b-3p, hsa-miR-20b-5p, hsa-miR-21-5p,
hsa-miR-2113, hsa-miR-214-3p, hsa-miR-214-5p, hsa-miR-216b-5p, hsa-miR-218-1-3p, hsa-miR-221-3p, hsa-miR-2355-5p, hsa-miR-23a-3p, hsa-miR-23b-3p, hsa-miR-2467-3p, hsa-miR-26b-5p, hsa-miR-27a-3p, hsa-miR-27b-3p, hsa-miR-296-3p, hsa-miR-29a-3p, hsa-miR-29b-1-5p, hsa-miR-29b-3p, hsa-miR-302a-3p, hsa-miR-302a-5p, hsa-miR-302b-3p, hsa-miR-302c-3p, hsa-miR-302d-3p, hsa-miR-302e, hsa-miR-3074-3p, hsa-miR-30a-5p,
hsa-miR-30b-5p, hsa-miR-30c-5p, hsa-miR-30d-5p, hsa-miR-30e-5p, hsa-miR-3130-5p, hsa-miR-3135b, hsa-miR-3137, hsa-miR-3149, hsa-miR-3153, hsa-miR-3170, hsa-miR-3187-5p, hsa-miR-3202, hsa-miR-323a-3p, hsa-miR-328-5p, hsa-miR-329-3p, hsa-miR-331-3p, hsa-miR-335-3p, hsa-miR-335-5p, hsa-miR-33a-5p, hsa-miR-33b-5p, hsa-miR-340-5p, hsa-miR-346, hsa-miR-34a-5p, hsa-miR-3616-3p, hsa-miR-3619-5p,
hsa-miR-362-3p, hsa-miR-3652, hsa-miR-3655, hsa-miR-3658, hsa-miR-3665, hsa-miR-3672, hsa-miR-3678-3p, hsa-miR-3686, hsa-miR-3689d, hsa-miR-372-3p, hsa-miR-373-3p, hsa-miR-374a-5p, hsa-miR-374b-3p, hsa-miR-374b-5p, hsa-miR-376a-3p, hsa-miR-379-3p, hsa-miR-380-3p, hsa-miR-3911, hsa-miR-3924, hsa-miR-3925-3p, hsa-miR-3927-3p, hsa-miR-3934-5p, hsa-miR-3941, hsa-miR-3972, hsa-miR-411-3p,
hsa-miR-411-5p, hsa-miR-424-5p, hsa-miR-4255, hsa-miR-4261, hsa-miR-4266, hsa-miR-4274, hsa-miR-4306, hsa-miR-431-5p, hsa-miR-4317, hsa-miR-432-5p, hsa-miR-4418, hsa-miR-4421, hsa-miR-4430, hsa-miR-4435, hsa-miR-4436b-3p, hsa-miR-4443, hsa-miR-4446-3p, hsa-miR-4458, hsa-miR-4473, hsa-miR-4474-3p, hsa-miR-4476, hsa-miR-4477a, hsa-miR-448, hsa-miR-4481, hsa-miR-4482-5p,
hsa-miR-4489, hsa-miR-4492, hsa-miR-4495, hsa-miR-4496, hsa-miR-4498, hsa-miR-4500, hsa-miR-4504, hsa-miR-4519, hsa-miR-4524a-3p, hsa-miR-4524a-5p, hsa-miR-4524b-5p, hsa-miR-455-5p, hsa-miR-4632-5p, hsa-miR-4643, hsa-miR-4644, hsa-miR-4648, hsa-miR-4659a-3p, hsa-miR-4659b-3p, hsa-miR-466, hsa-miR-4684-3p, hsa-miR-4690-5p, hsa-miR-4694-5p, hsa-miR-4695-5p, hsa-miR-4701-3p, hsa-miR-4709-3p,
hsa-miR-4715-3p, hsa-miR-4724-5p, hsa-miR-4731-5p, hsa-miR-4735-5p, hsa-miR-4738-5p, hsa-miR-4745-5p, hsa-miR-4751, hsa-miR-4755-3p, hsa-miR-4765, hsa-miR-4775, hsa-miR-4778-3p, hsa-miR-4778-5p, hsa-miR-4779, hsa-miR-4789-3p, hsa-miR-4789-5p, hsa-miR-4793-3p, hsa-miR-4793-5p, hsa-miR-4795-3p, hsa-miR-4797-5p, hsa-miR-486-5p, hsa-miR-487a-3p, hsa-miR-493-5p, hsa-miR-497-5p, hsa-miR-5001-5p, hsa-miR-5004-5p,
hsa-miR-5006-5p, hsa-miR-5007-5p, hsa-miR-501-3p, hsa-miR-5011-5p, hsa-miR-502-3p, hsa-miR-503-3p, hsa-miR-503-5p, hsa-miR-504-3p, hsa-miR-505-3p, hsa-miR-508-3p, hsa-miR-5087, hsa-miR-509-3-5p, hsa-miR-509-5p, hsa-miR-5091, hsa-miR-512-3p, hsa-miR-5189-5p, hsa-miR-518a-5p, hsa-miR-5192, hsa-miR-519a-3p, hsa-miR-519b-3p, hsa-miR-519c-3p, hsa-miR-519d-3p, hsa-miR-520a-3p, hsa-miR-520b-3p, hsa-miR-520c-3p,
hsa-miR-520d-3p, hsa-miR-520e-3p, hsa-miR-520f-3p, hsa-miR-520g-3p, hsa-miR-520h, hsa-miR-526b-3p, hsa-miR-527, hsa-miR-542-3p, hsa-miR-543, hsa-miR-548az-5p, hsa-miR-548o-3p, hsa-miR-548t-5p, hsa-miR-552-3p, hsa-miR-5580-3p, hsa-miR-5580-5p, hsa-miR-5584-5p, hsa-miR-5586-3p, hsa-miR-5589-5p, hsa-miR-5591-3p, hsa-miR-564, hsa-miR-5681a, hsa-miR-5689, hsa-miR-5693, hsa-miR-5698, hsa-miR-5699-3p,
hsa-miR-572, hsa-miR-578, hsa-miR-590-3p, hsa-miR-593-3p, hsa-miR-603, hsa-miR-6070, hsa-miR-6083, hsa-miR-612, hsa-miR-6132, hsa-miR-615-3p, hsa-miR-6165, hsa-miR-640, hsa-miR-646, hsa-miR-6499-3p, hsa-miR-651-3p, hsa-miR-6510-5p, hsa-miR-6515-5p, hsa-miR-661, hsa-miR-663b, hsa-miR-664b-5p, hsa-miR-665, hsa-miR-6720-3p, hsa-miR-6721-5p, hsa-miR-6722-3p, hsa-miR-6728-3p,
hsa-miR-6732-5p, hsa-miR-6733-5p, hsa-miR-6735-5p, hsa-miR-6736-5p, hsa-miR-6739-5p, hsa-miR-6742-3p, hsa-miR-6750-5p, hsa-miR-6755-3p, hsa-miR-6765-5p, hsa-miR-6776-5p, hsa-miR-6778-3p, hsa-miR-6780b-3p, hsa-miR-6783-3p, hsa-miR-6799-5p, hsa-miR-6815-3p, hsa-miR-6818-3p, hsa-miR-6822-5p, hsa-miR-6831-5p, hsa-miR-6832-5p, hsa-miR-6835-5p, hsa-miR-6836-5p, hsa-miR-6838-5p, hsa-miR-6846-5p, hsa-miR-6847-5p, hsa-miR-6848-5p,
hsa-miR-6851-5p, hsa-miR-6852-5p, hsa-miR-6855-5p, hsa-miR-6860, hsa-miR-6861-5p, hsa-miR-6864-3p, hsa-miR-6871-5p, hsa-miR-6872-3p, hsa-miR-6873-5p, hsa-miR-6875-3p, hsa-miR-6876-5p, hsa-miR-6879-5p, hsa-miR-6885-5p, hsa-miR-6886-3p, hsa-miR-6888-5p, hsa-miR-6894-5p, hsa-miR-6895-3p, hsa-miR-7-5p, hsa-miR-7108-5p, hsa-miR-7151-3p, hsa-miR-7154-3p, hsa-miR-7155-5p, hsa-miR-7515, hsa-miR-759, hsa-miR-761,
hsa-miR-762, hsa-miR-765, hsa-miR-766-3p, hsa-miR-766-5p, hsa-miR-7705, hsa-miR-7843-5p, hsa-miR-7847-3p, hsa-miR-7856-5p, hsa-miR-8060, hsa-miR-8062, hsa-miR-8064, hsa-miR-8485, hsa-miR-873-3p, hsa-miR-891a-3p, hsa-miR-9-5p, hsa-miR-924, hsa-miR-92a-1-5p, hsa-miR-92a-3p, hsa-miR-92b-5p, hsa-miR-93-5p, hsa-miR-938, hsa-miR-939-3p, hsa-miR-98-5p
